Organism: Drosophila melanogaster
Source: Gene Ontology annotations
Aspect: cellular component
Evidence codes: IBA biological aspect of ancestor; IDA direct assay; ISS sequence or structural similarity

Genes annotated directly (5):
- Golgin84 (Golgin-84): is active in, IBA
- Gorab (Golgin, RAB6 interacting): located in, IDA PMID:33704067
- Pgant9 (Polypeptide N-Acetylgalactosaminyltransferase 9): located in, IDA PMID:25294943
- Rab30 (Rab30): is active in, IBA
- sau (sauron): located in, ISS

Further genes annotated to more specific terms (44):
frc SPoCk fng Golgin97 Csgalnact Golgin245 FucTD CG14971 Chsy p115 GCC88 GPHR GCC185 Papst2 FucTA Mgat1 FucT6 Chpf lva CG6569 FucTC Gmap sfl CG9590 FucTB
Mgat2 Glg1 CG8708 Tango1 Syx16 CG8841 CG9536 CG14511 Uxs GM130 senju scat Ugalt garz opm ZnT86D SiaT Sar1 Gos28

GO term: Golgi cisterna
Any of the thin, flattened membrane-bounded compartments that form the central portion of the Golgi complex.
Identifier: GO:0031985
Synonyms: Golgi apparatus cisterna
Parent terms: is a Golgi apparatus subcompartment; part of Golgi stack
Child terms with annotated genes: Golgi cis cisterna (12); Golgi trans cisterna (10); Golgi medial cisterna (12); Golgi cisterna membrane (19)
